Organism: Mus musculus
Source: Mouse Genome Informatics, Mammalian Phenotype annotations of single-gene genotypes

Genes whose perturbation gives this phenotype (8):
- Bmp4 (bone morphogenetic protein 4): Bmp4<tm2Blh>/Bmp4<+> PMID:16100039
- Epas1 (endothelial PAS domain protein 1): Epas1<tm1.1Fsl>/Epas1<tm1.1Fsl> PMID:23640890; Epas1<tm1.1Fsl>/Epas1<+> PMID:23640890
- Gucy1a1 (guanylate cyclase 1, soluble, alpha 1): Gucy1a1<tm1.1Brou>/Gucy1a1<tm1.1Brou> PMID:17679618
- Hif3a (hypoxia inducible factor 3, alpha subunit): Hif3a<tm1Mym>/Hif3a<tm1Mym> PMID:18070924
- Nos2 (nitric oxide synthase 2, inducible): Nos2<tm1Mrl>/Nos2<tm1Mrl> PMID:10484454
- Nos3 (nitric oxide synthase 3, endothelial cell): Nos3<tm1Plh>/Nos3<tm1Plh> PMID:10484454; Nos3<tm1Unc>/Nos3<tm1Unc> PMID:15821017
- Nppa (natriuretic peptide type A): Nppa<tm1Unc>/Nppa<+> PMID:10956626
- Vegfb (vascular endothelial growth factor B): Vegfb<tm1Gfk>/Vegfb<tm1Gfk> PMID:12123775

Further genes annotated to more specific terms (13):
- Cavin1 (caveolae associated 1)
- Slc6a4 (solute carrier family 6 (neurotransmitter transporter, serotonin), member 4)
- Dsg2 (desmoglein 2)
- Bmpr2 (bone morphogenetic protein receptor type 2)
- Cybb (cytochrome b-245, beta polypeptide)
- S100a1 (S100 calcium binding protein A1)
- Ada (adenosine deaminase)
- Sod3 (superoxide dismutase 3, extracellular)
- Erg (ETS transcription factor)
- Adora2a (adenosine A2a receptor)
- Vip (vasoactive intestinal polypeptide)
- Htr2b (5-hydroxytryptamine (serotonin) receptor 2B)
- Ccr5 (C-C motif chemokine receptor 5)

Phenotype: abnormal heart right ventricle pressure
any anomaly in the pressure within the right cardiac ventricle
Identifier: MP:0010755
Synonyms: abnormal heart right ventricular pressure
Parent terms: is a abnormal heart ventricle pressure
Child terms with annotated genes: increased right ventricle peak pressure (1); increased right ventricle systolic pressure (9); decreased right ventricle systolic pressure (4)
